Organism: Homo sapiens
Source: Harmonizome dataset PFOCR Pathway Figure Associations 2024
Set type: pathway
Association: protein-pathway associations extracted from figures in published literature
Measurement: association by literature curation

Genes (14):
- CCNA2 (cyclin A2)
- CDC16 (cell division cycle 16)
- CDC6 (cell division cycle 6)
- CLSPN (claspin)
- DNAJB6 (DnaJ heat shock protein family (Hsp40) member B6)
- DTL (denticleless E3 ubiquitin protein ligase adapter)
- E2F1 (E2F transcription factor 1)
- E2F2 (E2F transcription factor 2)
- EMP1 (epithelial membrane protein 1)
- EPO (erythropoietin)
- FZR1 (fizzy and cell division cycle 20 related 1)
- HDAC3 (histone deacetylase 3)
- PCNA (proliferating cell nuclear antigen)
- PRIM2 (DNA primase subunit 2)

Set: PMC2858157__F9
Reconstruction of Gene Regulatory Modules in Cancer Cell Cycle by Multi-Source Data Integration (Pathway Figure Optical Character Recognition, )
Study: PMC2858157
Link: https://pfocr.wikipathways.org/figures/PMC2858157__F9.html
